Organism: Rattus norvegicus
Source: Rat Genome Database disease ontology annotations
Evidence codes: ISO sequence orthology

Genes annotated directly (19):
- Atm (ATM serine/threonine kinase): susceptibility, ISO PMID:29156695
- Cat (catalase): ISO PMID:23781296 | treatment, ISO PMID:16129095
- Cdkn1b (cyclin-dependent kinase inhibitor 1B): ISO PMID:21501079
- Ercc2 (ERCC excision repair 2, TFIIH core complex helicase subunit): susceptibility, ISO PMID:24868140
- Ghr (growth hormone receptor): ISO PMID:16129095
- Gpx1 (glutathione peroxidase 1): ISO PMID:16129095
- Gsr (glutathione-disulfide reductase): ISO PMID:12518238
- Gstm1 (glutathione S-transferase mu 1): ISO PMID:22446016
- Gstp1 (glutathione S-transferase pi 1): susceptibility, ISO PMID:10892871
- Gstt1 (glutathione S-transferase theta 1): ISO PMID:22446016
- Hspa1a (heat shock protein family A (Hsp70) member 1A): susceptibility, ISO PMID:23666708
- Hspa1b (heat shock protein family A (Hsp70) member 1B): susceptibility, ISO PMID:23666708
- Mt2 (metallothionein 2): ISO PMID:9804143
- Nat2 (N-acetyltransferase 2): ISO PMID:16251120
- Ogg1 (8-oxoguanine DNA glycosylase): susceptibility, ISO PMID:24868140
- Rag1 (recombination activating 1): ISO from ClinVar PMID:11133745
- Sirt1 (sirtuin 1): ISO PMID:21501079
- Wrn (WRN RecQ like helicase): susceptibility, ISO PMID:23334603
- Xrcc1 (X-ray repair cross complementing 1): susceptibility, ISO PMID:21599457

Shown not to apply (2):
- Ercc2 : no association, ISO PMID:21599457
- Wrn : no association, ISO PMID:20808731

Further genes annotated to more specific terms (1):
Fto

Disease: senile cataract
A cataract that is characterized by thickening and loss of transparency of the lens with age progression, caused by a multifactorial etiology related to aging.
Identifier: DOID:9669
Synonyms: age-related cataract
Parent terms: is a cataract; is a Diseases of the Aged
Child terms with annotated genes: nuclear senile cataract (1)
